Relations of Homo sapiens CLDN5 in MSigDB transcription factor motif sets, through Pathway Commons

CLDN5 has its expression controlled by ELK1; ETS2; FOXO4; GTF3A; NHLH1; REL; RELA; SP1; SREBF1; STAT1; STAT3; STAT5B; TCF3; ZEB1.